ZNF550 (zinc finger protein 550)
Homo sapiens, ChEA3, ARCHS4 co-expression library

Content: the 300 genes whose expression follows the factor's most closely across public RNA-seq samples

Co-expressed genes (300):
SCAMP1, ZNF512, YTHDF3, OR2C3, HIGD1AP6, BMS1P7, CAPNS1, GPR79P, PARGP1, GAN, ZNF292, PPP1R2, ZNF518A, ZNF674, BMS1P2, ARF3, GNB2, CTBP2P7, MGAT4B, PDZK1P1, OR5BK1P, CDC42BPB, GRINA, ZNF761, FAM91A1,
SMURF2P1, LRRC7, DDX5, TRA2A, GIPC1, MINK1, DEFB109B, SRSF11, LAMP1, MYO1C, BMS1P4, BMS1P1, ZNF891, GNB1, BMS1P3, CHMP4B, ZNF300, RAB5C, PTPA, INF2, ATP6V0C, CD81, SUGT1, SDF4, ZNF791,
CENPB, RFX3, NUCB1, TIGD1, CAPN1, ZNF260, EIF4E, RO60, NFE2L1, ZNF667, RHOC, VPS11, PDPK2P, NACC1, PRIM2, SZRD1, STRIP1, ACTN1, NIBAN2, PRKACA, ENPP7P4, ZNF274, RAC1, GNAI3, ANKRD36,
NDST1, ZNF605, ITGB5, DCP1A, OAZ1, MAP2K2, NBPF5P, LASP1, SPTLC1P1, TSC22D2, CD99P1, BSG, KRIT1, CREB1, ZNF322, TIA1, TRAF7, WDR1, ACTN4, CD151, MRPS31P5, RRN3P1, IQANK1, PCMTD2, CASP8AP2,
TBL1XR1, ZNF620, WNK3, MMS22L, CALM3, R3HDM2, LINC00674, GLUD1P6, ZNF708, PIP5K1C, GOLGA8M, SRSF3, CXADR, PLXNB2, KIF1C, ARRDC3, AP2S1, MARCHF6, RRAS, ZNF829, ATN1, ALG10B, SLC27A4, ITPK1, NBPF1,
ZNF254, GLDN, SLC71A3P, DVL1, GNAI2, PPIP5K2, ZFP82, CAPZB, ANKRD10, BAG6, ZNF626, PNPLA6, CYP46A1, TMEM63B, ZNF519, BCAR1, ZNF486, ZNF772, MORF4L1, TPTE2P2, ZNF43, ATP1A1, EIF5A, NELFB, CARM1,
FAM91A3P, HNRNPDL, ZNF431, PGM3, ZNF814, GRN, ZNF813, PDXDC2P, RRBP1, CSNK1G1, CLTB, UBE2Q2P2, MRPL42, ZYX, APP, KLF16, TPM3P9, GANAB, TMEM170A, PKM, KMT2E, KLHL28, MAP7D1, CCND2, BTF3L4,
CDC42EP1, SCRIB, TULP4, GNA11, CORO1B, ZNF160, ETNK1, APH1A, EIF4G1, NECTIN2, RPS4XP5, CYB5R3, TAF7, LRP10, TAX1BP3, SUZ12P1, HDGF, TCF4, FLOT1, FER1L5, ZBTB37, CNOT12, SSBP2, TFE3, ZNF84,
ZNF555, ZNF587, NHERF2, SLC30A5, ZNF417, KIZ, BRWD1, TCEANC, ZNF675, TAOK2, RPL23AP87, PLCB3, TSPAN4, S100PBP, AKT1, RXRA, ATXN2, SNX12, CSRP1, MTBP, ADAM15, CTNNA1, ZNF154, HNRNPH1, RBM4B,
AP2M1, ZIK1, KLHL7, ZNF969P, ZNF273, ACVR2A, ATXN7L3, SULT1A3, GSTA4, ARID2, CUEDC1, ZNF382, CRTAP, ARHGDIA, LDC1P, ZNF543, OR52S1P, SCAF1, CFL1, SRSF6, DNAJB2, NPFFR1, TRIM59, MDM4, DAB2IP,
ARHGEF11, ZNF839, NXPE3, TLN1, ERF, ZNF197, PHIP, ZNF738, RORA, HNRNPUL2-BSCL2, PFN1P3, ZNF606, ZNF33B, CLSTN1, SRSF10, SRP9, PARG, CSNK1A1, CLPTM1, UNC79, UBE2M, SIGLEC8, HLA-L, ZNF568, EDF1,
TMED9, CACUL1, IPO5P1, PTGES3L, ACADVL, ZNF358, UBXN8, PRKCSH, DUXAP8, ANXA11, SPATA6L, MPHOSPH9, CEP170B, CBX5, ZNF37A, PGAP6, STON2, CNOT7, ZDHHC15, ASS1P11, CSPG4P11, CROCCP3, LRRC59, ZNF529, DNAJC5
